# 18927307-table1

Organism: Homo sapiens
Source: Harmonizome dataset GeneSigDB Published Gene Signatures
Set type: PubMedID
Association: gene-PubMedID associations by PubMedID of publication reporting gene signature
Measurement: association by data aggregation

Genes (14):
IFITM1, ARID2, TPMT, ZCCHC7, CCNG2, BIRC6, SLC30A1, XRCC5, KHDRBS1, MCCC2, ARF1, DDHD1, MBNL1, MLLT10

Study: PMID:18927307
Link: http://genesigdb.org/genesigdb/signaturedetail.jsp?signatureId=18927307-table1
